Organism: Gallus gallus
Source: Gene Ontology annotations
Aspect: molecular function
Evidence codes: IBA biological aspect of ancestor; IEA electronic annotation; ISA sequence alignment; TAS traceable author statement

Genes annotated directly (8):
- ACVR1B (activin A receptor type 1B): contributes to, IEA
- ATVR1 (serine/threonine-protein kinase receptor): enables, IEA; ISA PMID:10885742
- ERBB2 (erb-b2 receptor tyrosine kinase 2): contributes to, IEA
- FLT1 (fms related receptor tyrosine kinase 1): enables, IBA; IEA
- FLT4 (fms related tyrosine kinase 4): enables, IBA; IEA
- GHRHR: enables, IBA; IEA
- KDR (kinase insert domain receptor): enables, IEA; IBA
- SDC3 (syndecan 3): enables, TAS PMID:11696438

Genes annotated directly: enables, IEA (10):
- ACVR1C (activin A receptor type 1C)
- EPHA2 (EPH receptor A2)
- EPHA7 (EPH receptor A7)
- EPHA8 (EPH receptor A8)
- ERBB3 (erb-b2 receptor tyrosine kinase 3)
- IL6ST (interleukin 6 signal transducer)
- LIFR (LIF receptor subunit alpha)
- NOG (noggin)
- NRP1 (neuropilin 1)
- OSMR (oncostatin M receptor)

Genes annotated directly: enables, IBA (6):
KIT, VEGFRKDRL, FGFBP1, CSF1R, FLT3, FGFBP2

Further genes annotated to more specific terms (61):
- NTRK2 (neurotrophic receptor tyrosine kinase 2)
- ITGAV (integrin subunit alpha V)
- PCSK6 (proprotein convertase subtilisin/kexin type 6)
- API5 (apoptosis inhibitor 5)
- COL1A2 (collagen type I alpha 2 chain)
- IGFBP1
- LOC769726 (kazal-type serine protease inhibitor domain-containing protein 1-like)
- HYAL2 (hyaluronidase 2)
- IL9R (interleukin 9 receptor)
- FGFR1
- IGF2R
- GPC1 (glypican 1)
- FGFR3
- PDGFRA
- FSTL4 (follistatin like 4)
- KAZALD1 (Kazal type serine peptidase inhibitor domain 1)
- KL (klotho)
- CEP57 (centrosomal protein 57)
- IGF1R
- VASN (vasorin)
- FGFR2
- FGFRL1
- LTBP1
- IL1R2 (interleukin 1 receptor type 2)
- INSR (insulin receptor)
- NGFR
- KLB (klotho beta)
- TGFBR2
- SORT1 (sortilin 1)
- COL1A1 (collagen type I alpha 1 chain)
- IL6R (interleukin 6 receptor)
- THBS1 (thrombospondin 1)
- EGFR
- FURIN (furin, paired basic amino acid cleaving enzyme)
- CNTFR
- NTRK1 (neurotrophic receptor tyrosine kinase 1)
- SRPX2 (sushi repeat containing protein, X2)
- NTRK3 (neurotrophic receptor tyrosine kinase 3)
- WFIKKN2 (WAP, follistatin/kazal, immunoglobulin, kunitz and netrin domain containing 2)
- A0A8V0XYB6
- COL4A1 (collagen type IV alpha 1 chain)
- TSKU (tsukushi, small leucine rich proteoglycan)
- COL5A1 (collagen type V alpha 1 chain)
- IL11RA (interleukin 11 receptor subunit alpha)
- TGFBR2L
- IGFBP2
- WFIKKN1 (WAP, follistatin/kazal, immunoglobulin, kunitz and netrin domain containing 1)
- IL2RB (interleukin 2 receptor subunit beta)
- RPS2 (ribosomal protein S2)
- FGFR4
- ITGB3 (integrin subunit beta 3)
- TGFB3
- ITGA6 (integrin subunit alpha 6)
- A0A8V0Y7C6
- IGFBP4
- SHC1 (SHC adaptor protein 1)
- IGFBP7
- COL6A1 (collagen type VI alpha 1 chain)
- IGFBP5
- PDGFRB
- IL2RA (interleukin 2 receptor subunit alpha)

GO term: growth factor binding
Binding to a growth factor, proteins or polypeptides that stimulate a cell or organism to grow or proliferate.
Identifier: GO:0019838
Parent terms: is a protein binding
Child terms with annotated genes: insulin-like growth factor binding (14); fibroblast growth factor binding (15); interleukin-1 binding (1); interleukin-11 binding (4); interleukin-2 binding (2); interleukin-6 binding (2); interleukin-9 binding (1); hepatocyte growth factor binding (1); vascular endothelial growth factor binding (3); neuregulin binding (4); neurotrophin binding (8); platelet-derived growth factor binding (7); epidermal growth factor binding (2); transforming growth factor beta binding (11)
